microRNA set: DPYSL2
Species: Homo sapiens
Database: miEAA, NPInter precursor

microRNAs (2):
hsa-mir-30c-1, hsa-mir-320a
